dolichyl pyrophosphate Glc2Man9GlcNAc2 alpha-1,2-glucosyltransferase activity
Saccharomyces cerevisiae S288C, Gene Ontology annotations

Catalysis of the addition of the third glucose residue to the lipid-linked oligosaccharide precursor for N-linked glycosylation; the transfer of glucose from dolichyl phosphate glucose (Dol-P-Glc) on to the lipid-linked oligosaccharide Glc(2)Man(9)GlcNAc(2)-PP-Dol.

Identifier: GO:0106073
Parent terms: is a dolichyl-phosphate-glucose-glycolipid alpha-glucosyltransferase activity
Aspect: molecular function
Evidence codes: IBA biological aspect of ancestor; IDA direct assay; IEA electronic annotation; RCA reviewed computational analysis

Genes annotated directly (1):
- DIE2 (dolichyl-P-Glc:Glc(2)Man(9)GlcNAc(2)-PP-dolichol alpha-1,2- glucosyltransferase): enables, IDA PMID:9597543; IEA; IBA; RCA (part of dolichol-linked oligosaccharide biosynthetic process; occurs in cytosol; has input alpha-D-Glcp-(1->3)-alpha-D-Glcp-(1->3)-alpha-D-Manp-(1->2)-alpha-D-Manp-(1->2)-alpha-D-Manp-(1->3)-[alpha-D-Manp-(1->2)-alpha-D-Manp-(1->3)-[alpha-D-Manp-(1->2)-alpha-D-Manp-(1->6)]-alpha-D-Manp-(1->6)]-beta-D-Manp-(1->4)-beta-D-GlcpNAc-(1->4)-alpha-D-GlcpNAc; has input dolichyl beta-D-glucosyl phosphate(1-); has output CID 91859537)
